SCMH1 (Homo sapiens): relations recorded in curated interaction databases

SCMH1 interacts with ACTA2 (IntAct/BioGRID) [PMID 28514442, 33961781]; ACTBL2 (IntAct/BioGRID) [PMID 28514442, 33961781]; ADGRG2 (HPRD) [PMID 12167701]; BCOR (BioGRID) [PMID 24981860]; BCORL1 (BioGRID) [PMID 24981860]; BMI1 (IntAct/BioGRID/HPRD) [PMID 12167701, 22325352, 24457600, 24981860, 33961781]; BRD4 (BioGRID) [PMID 30554943]; CBX2 (IntAct/BioGRID) [PMID 24981860]; CBX4 (IntAct/BioGRID/HPRD) [PMID 12167701, 22325352, 24981860]; CBX6 (IntAct/BioGRID) [PMID 24981860, 33961781]; CBX8 (IntAct/BioGRID) [PMID 24981860]; CDC42 (IntAct/BioGRID) [PMID 26496610]; EWSR1 (IntAct/BioGRID) [PMID 20211142]; FBRS (BioGRID) [PMID 24981860]; FXR1 (IntAct/BioGRID) [PMID 21653829]; FXR2 (IntAct/BioGRID) [PMID 21653829]; GMNN (HPRD) [PMID 14973489]; GNB2 (IntAct/BioGRID) [PMID 28514442]; H2AX (IntAct/BioGRID) [PMID 24981860]; H3-3A (BioGRID) [PMID 36089195]; H3-3B (BioGRID) [PMID 36089195]; H3C1 (BioGRID) [PMID 36089195]; H3C10 (BioGRID) [PMID 36089195]; H3C11 (BioGRID) [PMID 36089195]; H3C12 (BioGRID) [PMID 36089195].
SCMH1 interacts with H3C2 (BioGRID) [PMID 36089195]; H3C3 (BioGRID) [PMID 36089195]; H3C4 (BioGRID) [PMID 36089195]; H3C6 (BioGRID) [PMID 36089195]; H3C7 (BioGRID) [PMID 36089195]; H3C8 (BioGRID) [PMID 36089195]; HK1 (IntAct/HPRD) [PMID 16169070]; HPCAL4 (IntAct/BioGRID) [PMID 32296183]; HSPA1A (HPRD) [PMID 12167701]; HSPA1B (HPRD) [PMID 12167701]; LYPLA2 (IntAct/BioGRID/HPRD) [PMID 16169070]; LZTR1 (IntAct/BioGRID) [PMID 20211142]; MAGEA12 (IntAct/BioGRID) [PMID 25416956]; MAML3 (IntAct/BioGRID) [PMID 20211142]; MOB4 (IntAct/BioGRID) [PMID 16169070]; MYZAP (IntAct/BioGRID/HPRD) [PMID 16169070]; PCBD1 (IntAct/BioGRID) [PMID 20211142]; PCGF1 (BioGRID) [PMID 24981860]; PCGF2 (IntAct/BioGRID) [PMID 22325352, 24981860, 28514442, 33961781]; PCGF3 (BioGRID) [PMID 24981860]; PCGF5 (BioGRID) [PMID 24981860]; PGK2 (IntAct/BioGRID) [PMID 28514442, 33961781]; PHC1 (IntAct/BioGRID/HPRD) [PMID 10653359, 12167701, 22325352, 24981860, 28514442, 33961781]; PHC2 (IntAct/BioGRID/HPRD) [PMID 12167701, 16169070, 22325352, 24981860]; PHC3 (IntAct/BioGRID) [PMID 22325352, 24981860].
SCMH1 interacts with POLR2M (IntAct/BioGRID/HPRD) [PMID 16169070]; RING1 (IntAct/BioGRID/HPRD) [PMID 12167701, 24981860]; RNASEL (HPRD) [PMID 12167701]; RNF2 (IntAct/BioGRID/HPRD) [PMID 12167701, 18650381, 22325352, 24457600, 24981860]; SAMD1 (IntAct/BioGRID) [PMID 24981860]; SCML2 (IntAct/BioGRID) [PMID 24981860]; SFMBT1 (IntAct/BioGRID) [PMID 32296183]; SFMBT2 (IntAct/BioGRID) [PMID 32296183]; SLC25A13 (HPRD) [PMID 16169070]; SMARCA5 (HPRD) [PMID 12167701]; TMEM11 (IntAct/HPRD) [PMID 16169070]; TOB1 (IntAct/BioGRID/HPRD) [PMID 16169070]; TSC1 (IntAct/BioGRID) [PMID 21653829]; UBQLN1 (IntAct/BioGRID) [PMID 25416956]; UBQLN4 (IntAct/BioGRID/HPRD) [PMID 16713569]; YAF2 (BioGRID) [PMID 24981860]; ZWINT (IntAct/BioGRID) [PMID 26496610].
SCMH1 is in a complex with BMI1 (CORUM) [PMID 12167701]; CBX2 (CORUM) [PMID 12167701]; CBX4 (CORUM) [PMID 12167701]; CBX8 (CORUM) [PMID 12167701]; HSPA1A (CORUM) [PMID 12167701]; PHC1 (CORUM) [PMID 12167701]; PHC2 (CORUM) [PMID 12167701]; PHC3 (CORUM) [PMID 12167701]; RING1 (CORUM) [PMID 12167701]; RNF2 (CORUM) [PMID 12167701]; SMARCA5 (CORUM) [PMID 12167701]; YY1 (CORUM) [PMID 12167701].